Organism: Rattus norvegicus
Source: Alliance of Genome Resources disease annotations
Evidence codes: IEA electronic annotation

Associated genes (1):
- Crls1 (cardiolipin synthase 1): implicated via orthology, IEA based on CRLS1 (Hsa)

Disease: combined oxidative phosphorylation deficiency 57
A combined oxidative phosphorylation deficiency that has material basis in compound heterozygous or homozygous mutation in the CRLS1 gene on chromosome 20p12.
Identifier: DOID:0070430
Synonyms: COXPD57
Parent terms: is a autosomal recessive disease; is a combined oxidative phosphorylation deficiency
